Organism: Homo sapiens
Source: ChEA3 tissue library, brain
Content: genes co-expressed with the factor in samples of this tissue

Co-expressed genes (300):
KRTAP13-4, AC130464.1, AC098614.3, AC007312.3, RP11-681L4.2, CFAP97D1, RP3-323K23.3, TBL1XR1, RP11-430C1.2, AL355480.3, AC107083.1, HMGN2P21, LYL1, KCNJ14, RAP1AP, CLLU1, OR2M1P, CEACAM8, TCP11L1, RP11-101B14.1, RP11-598O8.1, METTL21EP, TRIM59, LINC02898, NFE2L3P1,
FLCN, ACSM2A, CTD-2554C21.2, AC005237.2, ZNF716, LCLAT1, GGNBP1, RP11-15D14.1, AKR1B15, GPAA1P2, THA1P, UTP20, RPL31P59, LCK, ALPK1, LRRC34P1, GEMIN8P3, DGKA, CPT1C, HMGB1P21, DSG3, CNEP1R1, PDCD6IPP1, MYO18A, ARHGAP15,
OR52M1, CST9, AP000350.6, ANKRD10, ZNF394, OR5AN1, GCHFR, SEMA3A, PRICKLE3, RP11-749H20.3, GPR65, GLB1L3, AP1G2, HTN1, AC024060.1, RP11-153M7.3, CFAP69, INTS6L, KLF2P4, TNPO1P1, IGHMBP2, SLFN12L, SPDYE12, SPATA6L, ERN1,
RSPRY1, HPSE, HEATR4, RP11-726G1.1, CYP2B7P, RP11-895M11.2, NUTF2, DYNC1I2P1, GPR137C, FANCD2P2, PMCHL1, SLC22A25, RDH16, KCNA7, HSD17B2, PABPC1P11, FAM106C, OR5BK1P, IRF2BP2, CYP4F11, TRIM46, PGBD1, IARS2P1, CTSE, ACTR3C,
FAM106A, NLRP11, SLC13A4, HTR3B, CYP4F8, FHDC1, PPP2R5E, TMEM209, LIMD1, RP11-551L14.4, NECTIN4, LHFPL5, CSMD2, TRAPPC12, PDCD4, MGAT4EP, ZNF969P, CALHM4, SLC30A2, DUOX2, PHF2P2, FAM117B, FBXO27, ATP10B, KRT18P62,
SLC5A1, PHF12, PPIAP1, NDUFB1P2, OR2AJ1, GRM6, ACOT11, TRA2A, CCDC122, TPI1P3, RP11-74M13.4, CLEC4M, RNF135, DDX50P1, GTF2IP7, PDE6A, RP5-1000K24.2, PLA2G2D, F2RL3, RP11-56P9.4, CASP16P, NRK, WTIP, TNFRSF9, SPACA7,
RP11-468N14.11, GCSAML, PTBP2, CLNK, RP11-549L6.2, FUT6, SEC14L6, TMEM239, UGT2A1, RP11-184J23.2, PTPN3, XAF1, CDH17, FER1L5, RAP2C, DUOX1, TM2D3, C10orf143, OPTC, TMEM236, INSR, AMD1P4, ZNF558, POTEC, RP4-814D15.2,
SACK1E, CYP2W1, RNF125, MORN3, ABO, PRC1, C5AR2, MZB1, ICOSLG, RP11-484L7.2, AL365202.1, CTB-60B18.10, KCNC4, SFTPB, FOXL2NB, KLRD1, HSP90AA1, MCOLN1, RP11-170N16.2, GDNF, COX15, RP11-217O12.1, CFAP74, MLLT3, NT5DC4,
ABHD17AP9, TCP11X1, ZSCAN30, LILRA2, TDP1, AC008072.1, JAML, NPAP1, IKZF3, RPS20P15, PNLIPRP1, AC010646.3, BORA, TECR, RP11-307A17.2, LILRB5, AKR7A3, TMEM33, RSPO1, DUSP28, RP11-536C10.3, TSLIG3C, CUL4B, MUM1, WFDC1,
SPDYE3, GPR84, NUSAP1, MX2, LINS1, SLC27A1, OPRD1, AK3P4, RPL6P5, FMO5, SYT15, SIGLEC10, JARID2, CLEC16A, PLA2G4D, SLCO3A1, MTPAP, KLRF1, RP11-293A21.2, FRRS1, RP13-346H10.2, SPAG4, RP11-286N22.8, CA5A, CGB3,
FAM182B, LRRC49, KIAA1210, GADL1, ANAPC4, RP11-568K15.1, B3GALNT2, BEAN1, TNS4, KIR2DL4, EEF1A1P3, MR1, ARHGAP27, RP11-153I24.5, OTUD6A, CFAP418, HMGB1P35, ZNF543, CIAO3, ANKRD26, CBX1P3, CTB-60B18.6, EPPIN, ZNF684, CLEC4C,
NATD1, MLKL, ADH1C, TBC1D10B, WFDC11, SDR42E1, SACK1F, DYNAP, TMEM175, ACSM2B, ZC3H10, BDH1, GABRE, INSYN2A, HTRA4, KIF23, ASB4, SLC35F5, GPATCH8, PRR23A, PCDHB13, RP11-449H3.2, L2HGDH, CIROZ, SPATA3

Transcription factor: ZNF341 (zinc finger protein 341)
